Organism: Arabidopsis thaliana
Source: Plant Cistrome DAP-seq (O'Malley et al. 2016)
Assay: DAP-seq on native, methylated leaf genomic DNA
Peaks: 123
Target rule: peak summit from 1,000 bp upstream to 200 bp downstream of the gene start

Genes with a peak near their start (25):
AT5G56710, AT2G39020, AT5G38610, CYP77A9, AT2G01020, AT2G01021, EMP1, AT1G13230, AT3G44070, AT2G01010, ABCE1, AT1G80430, AT5G10340, AT5G54720, AT3G13650, MYB56, AT5G65445, TRX z, AT2G01023, UBP17, AT3G41979, AT5G59650, AT4G36660, PUP14, AT1G24580

Regulon: U2AF35B binding targets
Family: C3H
Product: Zinc finger C-x8-C-x5-C-x3-H type family protein
GEO sample: GSM1925267
